succinate-CoA ligase (ADP-forming) activity
Caenorhabditis elegans, Gene Ontology annotations

Catalysis of the reaction: ATP + succinate + CoA = ADP + succinyl-CoA + phosphate.

Identifier: GO:0004775
Parent terms: is a succinate-CoA ligase activity
Aspect: molecular function
Evidence codes: IBA biological aspect of ancestor; IEA electronic annotation

Genes annotated directly (3):
- suca-1 (Succinate--CoA ligase): enables, IEA; IBA
- sucl-1 (Succinate--CoA ligase): enables, IEA; IBA
- sucl-2 (Succinate--CoA ligase): enables, IEA; IBA

Shown not to apply (1):
- sucg-1 (Succinate--CoA ligase): enables, IBA
